Organism: Mus musculus
Source: Gene Ontology annotations
Aspect: biological process
Evidence codes: IBA biological aspect of ancestor; IEA electronic annotation; ISO sequence orthology; ISS sequence or structural similarity

Genes annotated directly (5):
- Cdk11b (cyclin dependent kinase 11B): acts upstream of or within, ISO PMID:24436071
- Sgo2a (shugoshin 2A): involved in, IBA
- Sgo2b (shugoshin 2B): involved in, IBA
- Naa50 (N(alpha)-acetyltransferase 50, NatE catalytic subunit): involved in, ISS; IEA; ISO
- Sgo1 (shugoshin 1): involved in, IBA; IEA; ISO

GO term: mitotic sister chromatid cohesion, centromeric
The cell cycle process in which centromeres of sister chromatids are joined during mitosis.
Identifier: GO:0071962
Synonyms: centromeric mitotic sister chromatin cohesion; mitotic sister chromatid cohesion at centromere; sister chromatid cohesion at centromere at mitosis
Parent terms: is a mitotic sister chromatid cohesion; is a centromeric sister chromatid cohesion
